Organism: Mus musculus (genes given as human orthologs)
Source: Harmonizome dataset MPO Gene-Phenotype Associations
Set type: phenotype
Association: gene-phenotype associations from phenotyping studies of knockout mice
Measurement: association by various assays depending on phenotype

Genes (47):
- ADGRV1 (adhesion G protein-coupled receptor V1)
- ALG10 (ALG10 alpha-1,2-glucosyltransferase)
- ATP2B2 (ATPase plasma membrane Ca2+ transporting 2)
- BSN (bassoon presynaptic cytomatrix protein)
- CACNA1D (calcium voltage-gated channel subunit alpha1 D)
- CDH23 (cadherin related 23)
- CDKN2D (cyclin dependent kinase inhibitor 2D)
- CHD7 (chromodomain helicase DNA binding protein 7)
- CHRNA10 (cholinergic receptor nicotinic alpha 10 subunit)
- CHRNA9 (cholinergic receptor nicotinic alpha 9 subunit)
- CLRN1 (clarin 1)
- CNGA2 (cyclic nucleotide gated channel subunit alpha 2)
- ESPN (espin)
- FFAR1 (free fatty acid receptor 1)
- FFAR3 (free fatty acid receptor 3)
- FFAR4 (free fatty acid receptor 4)
- GJB6 (gap junction protein beta 6)
- HPN (hepsin)
- KCNMA1 (potassium calcium-activated channel subfamily M alpha 1)
- KCNQ4 (potassium voltage-gated channel subfamily Q member 4)
- MAGED1 (MAGE family member D1)
- MYO1C (myosin IC)
- MYO7A (myosin VIIA)
- OTOF (otoferlin)
- OTOS (otospiralin)
- P2RX2 (purinergic receptor P2X 2)
- PAX8 (paired box 8)
- PDZD7 (PDZ domain containing 7)
- PIRT (phosphoinositide interacting regulator of transient receptor potential channels)
- PSAP (prosaposin)
- PTPRQ (protein tyrosine phosphatase receptor type Q)
- SCARB2 (scavenger receptor class B member 2)
- SDHD (succinate dehydrogenase complex subunit D)
- SLC17A8 (solute carrier family 17 member 8)
- SLC24A4 (solute carrier family 24 member 4)
- SLC26A5 (solute carrier family 26 member 5)
- STRC (stereocilin)
- TECTA (tectorin alpha)
- THRB (thyroid hormone receptor beta)
- TMC1 (transmembrane channel like 1)
- TMC2 (transmembrane channel like 2)
- TRIOBP (TRIO and F-actin binding protein)
- TRPA1 (transient receptor potential cation channel subfamily A member 1)
- TRPM3 (transient receptor potential cation channel subfamily M member 3)
- TRPV1 (transient receptor potential cation channel subfamily V member 1)
- USH1C (USH1 protein network component harmonin)
- USH1G (USH1 protein network component sans)

Gene list: abnormal sensory neuron physiology
any functional anomaly of cells that innervate an effector (muscle or glandular) tissue and are responsible for transmission of sensory impulses (Mammalian Phenotype Ontology, MP_0010055)
Link: http://www.informatics.jax.org/searches/Phat.cgi?id=MP:0010055
